Mus musculus bactrianus: curated Gene Ontology annotations
Source: UniProt-GOA
Evidence codes: ISS sequence or structural similarity

proteasome core complex (cellular component, GO:0005839)
- Psmb9 (Proteasome subunit beta type-9): part of, ISS

proteasome core complex, beta-subunit complex (cellular component, GO:0019774)
- Psmb9: part of, ISS

spermatoproteasome complex (cellular component, GO:1990111)
- Psmb9: part of, ISS
